EWS-FLI1 fusion gene mRNA (EWS-FLI1 mRNA)
Therapeutic Target Database, clinical trial target

Gene: EWS-FLI1
Class: mRNA target

Drugs by highest clinical status
Phase 1: pbi-shRNA EWS-FLI-Type 1
